DNAJB6
Homo sapiens, miEAA, miRTarBase mature

microRNAs (48):
hsa-miR-519a-3p, hsa-miR-3198, hsa-miR-106b-5p, hsa-miR-6872-3p, hsa-miR-4652-3p, hsa-miR-4797-5p, hsa-miR-6131, hsa-miR-3529-3p, hsa-miR-6813-3p, hsa-miR-3137, hsa-miR-519b-3p, hsa-miR-7978, hsa-miR-526b-3p, hsa-miR-4309, hsa-miR-3177-5p, hsa-miR-200c-3p, hsa-miR-432-5p, hsa-miR-93-5p, hsa-miR-519d-3p, hsa-miR-519c-3p, hsa-miR-106a-5p, hsa-let-7c-3p, hsa-miR-138-5p, hsa-miR-3152-3p, hsa-miR-4694-5p,
hsa-miR-520g-3p, hsa-miR-200b-3p, hsa-miR-133a-5p, hsa-miR-4724-5p, hsa-miR-944, hsa-miR-3686, hsa-miR-203a-3p, hsa-miR-429, hsa-miR-520h, hsa-miR-122b-5p, hsa-miR-5689, hsa-miR-17-5p, hsa-miR-4280, hsa-miR-4743-3p, hsa-miR-4756-3p, hsa-miR-34a-5p, hsa-miR-548e-5p, hsa-miR-20b-3p, hsa-miR-4999-3p, hsa-miR-20b-5p, hsa-miR-5581-3p, hsa-miR-142-3p, hsa-miR-20a-5p
